# retinitis pigmentosa 89

Organism: Homo sapiens
Source: Rat Genome Database disease ontology annotations
Evidence codes: IAGP association of genotype and phenotype

A retinitis pigmentosa characterized by onset of retinitis pigmentosa in the first decade of life and additional features of ciliopathy that has material basis in heterozygous mutation in the KIF3B gene on chromosome 20q11.21.

Genes annotated directly (1):
- KIF3B (kinesin family member 3B): IAGP from ClinVar; IAGP from OMIM; IAGP from ClinVar PMID:25741868

Identifier: DOID:0112146
Synonyms: RP89
Parent terms: is a autosomal dominant disease; is a retinitis pigmentosa
